Organism: Homo sapiens
Source: singleCellBase
Tissue: Blood

Markers, PMID 32070421 (3):
CD164 MCAM NT5E

Markers, PMID 32070421 (3):
CD164, NT5E, MCAM

Markers, PMID 32422235 (2):
MYCN, PBX1

Markers, PMID 32881995 (2):
LEF1 TCF7

Markers, PMID 33020665 (1):
- CCN2 (cellular communication network factor 2)

Cell type: Stem cells, Blood
Subtypes: Self-renewing human skeletal stem cells; CD4 stem cells
Papers: Prospective isolation of chondroprogenitors from Human iPSCs based on cell surface markers identified using a CRISPR-Cas9- generated reporter | Nascent transcript and single-cell RNA-seq analysis defines the mechanism of action of the LSD1 inhibitor INCB059872 in myeloid leukemia | Tumor intrinsic and extrinsic determinants of response to blinatumomab in adults with B-ALL | Highly interconnected enhancer communities control lineage-determining genes in Human mesenchymal stem cells
